STAT5A (signal transducer and activator of transcription 5A)
Homo sapiens, ChEA3 tissue library, urinary

Content: genes co-expressed with the factor in samples of this tissue

Co-expressed genes (300):
MYO1G, SIK3, HDC, RP11-254B13.4, KCNK10, SUSD6, NR1D1, FGR, SEPTIN4, CD40LG, GPR137B, IRF2, CDC27P2, NR4A2, CD300E, SMARCA2, SHROOM4, HMGCL, LST1, HLA-F, GVINP1, PIK3R5, AMPD3, KLF9, MTRNR2L10,
ITPR1, RNF19B, CPEB4, FASLG, RP11-20L24.1, ZNF366, CALM2P2, DMRTC2, CEP295NL, OLR1, FOLH1, RP11-72K17.1, TTBK1, PIP5K1P1, TNFRSF13B, AC069368.3, CCN5, GRAMD1B, CD180, ARHGAP9, HNRNPMP1, SLC12A6, THRA, VEGFD, RAP1AP,
HIPK1, RP11-402J7.2, RP3-509L4.3, HCK, GLIS3, MYL6P2, OR7A17, NECTIN4-AS1, VEZF1P1, AL138479.3, PLA2G7, CACNG3, TREML2, PDE4B, RP11-492I2.1, CYCSP38, PES1P2, IQSEC2, PTK2B, TNS1, CPEB3, R3HDM2P2, RP1-130L23.1, CLUHP6, BTK,
TLK2P1, SEPTIN7P8, RP11-430C1.2, ATXN7L1, MTCYBP12, BAIAP2L2, SPI1, VDAC2P2, CLIC4P1, DNAJB1P1, AC005795.1, POTEJ, LRRC25, MSNP1, SNX20, UBBP1, HNRNPA3P15, BIRC8, RP3-393P12.1, ARL2BPP2, AHCYL2, RP11-57K17.1, AC006028.11, SEPTIN7P7, RP11-548K12.2,
PIK3CG, RP11-572M11.2, RP11-872D17.8, WASF4P, AC012066.1, RP11-574M7.2, MYO18A, BMPR1AP1, RP11-351I24.3, PLEKHA3P1, NDUFB5P1, RP5-972B16.2, RP11-161H23.10, CDC37L1, CFL1P4, GEM, RPL7L1P12, HNRNPA1P18, MTRNR2L6, YWHAQP7, NDUFB4P11, RP11-23F23.3, DYNLL1P3, SDC4P, RP11-1217F2.1,
RP11-814E24.1, FAM216B, CTC-512J14.7, RIOK3P1, ACTG1P17, BRAFP1, UBBP3, RP13-93L13.2, HMGA1P6, SSX13P, RP3-432I18.1, ACTG1P21, PPATP1, CTA-714B7.4, HNRNPH1P3, B3GNT2P1, SCGB2B2, PRR13P4, RP1-319M7.2, RP11-641A6.5, ANP32BP3, HSP90B2P, RP11-329A14.2, AC079150.2, CHRNA2,
PTP4A1P2, RP11-126D17.1, RP11-32B5.1, PTGES3P1, CALM2P3, EIF5P1, NUCKS1P1, THAP12P9, PTMAP2, ALDOAP2, POTEKP, AC005077.7, RP11-385M4.2, RPLP1P11, TAOK3, DDX3Y, RP11-411B10.5, CAP1P2, TUBBP8, TUBB8P9, AC013470.6, HNRNPA1P46, CTB-95D12.1, BTF3P9, MTRNR2L13,
UBBP4, AC017079.3, AL596220.1, RP11-538P18.1, ACTBP11, RP11-672L10.5, RP11-386M24.4, FLT1P1, RP13-75G22.1, RP11-529G21.3, LMO2, KRT8P5, CCR5, TMEM127, XTBD1P1, RP11-12A20.7, RP11-368M16.6, PTMAP8, AC114755.4, SERBP1P6, RP11-759L5.2, RP11-30M20.1, RPS4XP3, RP11-313E4.1, PTBP1P,
RP11-147K6.2, NF1P12, RP11-676M6.1, KRT8P10, RP11-37J13.1, RP11-129H15.4, NUPR1, AC079248.1, AC108039.1, AC002056.3, HSP90AB6P, RP11-666O2.5, KASH5, ELF1, HSPA1L, CHCHD4P4, RP11-295H24.3, ZFYVE1, RP11-157J24.1, PRKXP1, FERMT3, AC068137.13, KCNJ5, NPM1P43, UBE2D3P2,
RANP3, RP11-446E9.1, AC104076.2, PHOX2A, HNRNPA3P2, RPL35P8, PRKCE, RP11-480I12.2, CTNNA1P1, SDAD1P2, BTNL8, UBE2Q2P10, AC111200.7, RP11-154D3.1, RAP1BP1, RP6-204F4.2, RPL17P51, OLA1P1, ST13P18, PFN1P10, PROS2P, RP11-344L21.1, RP6-218J18.2, RP11-549B18.3, NPM1P49,
RP11-85G20.2, RP3-406A7.3, COP1P1, RP11-615I2.3, AC026271.5, TRIM34, CTD-2269E23.2, HNRNPA1P43, RPL36AP6, C1QBPP2, RP5-837J1.1, CYCSP29, BTF3L4P3, TUBB8P6, FAM180A, SUCLA2P3, AC009502.1, RPS4XP10, DPH3P1, RP11-93O17.1, RPL7AP38, ELL2P1, HLA-U, RP11-92C4.4, PTMAP1,
RP4-803A2.1, PGAM1P2, CTB-85P21.1, HLF, AC009413.2, RP11-585F1.8, RP11-746M1.8, CDV3P1, RPS17P2, TEK, RP5-836E8.1, CTC-308K20.4, NUCLEOLINP2, NMD3P1, RP11-185N2.1, BRWD1P2, NFKB1, RBM8B, ACTBL2, RP11-96C23.12, RP11-305L7.5, RPL19P14, DHX9P1, TGIF1P1, RP11-553L6.3
